Organism: Caenorhabditis elegans
Source: Alliance of Genome Resources disease annotations
Evidence codes: IEA electronic annotation

Associated genes (9):
- asic-2 (Degenerin-like protein asic-2): implicated via orthology, IEA based on SCNN1B (Hsa)
- del-4 (Amiloride-sensitive sodium channel): implicated via orthology, IEA based on SCNN1B (Hsa)
- unc-105 (Degenerin-like protein unc-105): implicated via orthology, IEA based on SCNN1B (Hsa)
- deg-1 (Degenerin deg-1): implicated via orthology, IEA based on SCNN1B (Hsa)
- asic-1 (Degenerin-like protein asic-1): implicated via orthology, IEA based on SCNN1B (Hsa)
- mec-4 (Degenerin mec-4): implicated via orthology, IEA based on SCNN1B (Hsa)
- mec-10 (Degenerin mec-10): implicated via orthology, IEA based on SCNN1B (Hsa)
- del-1 (Amiloride-sensitive sodium channel subunit alpha;Degenerin del-1): implicated via orthology, IEA based on SCNN1B (Hsa)
- unc-8 (Degenerin unc-8): implicated via orthology, IEA based on SCNN1B (Hsa)

Disease: bronchiectasis 1
A bronchiectasis that has material basis in mutation in the gene encoding the beta subunit of the epithelial sodium channel on chromosome 16p12.
Identifier: DOID:0080526
Synonyms: BESC1; bronchiectasis with or without elevated sweat chloride 1
Parent terms: is a autosomal dominant disease; is a bronchiectasis
